Organism: Homo sapiens
Source: GeneSigDB
Tissue: Leukemia
Study organism: Human
Platform: affy_HG-U95Av2
Source paper: PMID 12086872, Table12g1

Genes (102):
- SDHD (succinate dehydrogenase complex subunit D)
- SCARB1 (scavenger receptor class B member 1)
- SPOCK2 (SPARC (osteonectin), cwcv and kazal like domains proteoglycan 2)
- KAT6A (lysine acetyltransferase 6A)
- CYTH1 (cytohesin 1)
- JAK1 (Janus kinase 1)
- USP9X (ubiquitin specific peptidase 9 X-linked)
- TERF2 (telomeric repeat binding factor 2)
- RUNX1 (RUNX family transcription factor 1)
- GLUD2 (glutamate dehydrogenase 2)
- IQGAP2 (IQ motif containing GTPase activating protein 2)
- CBFA2T3 (CBFA2/RUNX1 partner transcriptional co-repressor 3)
- SERPINF1 (serpin family F member 1)
- PNRC1 (proline rich nuclear receptor coactivator 1)
- JARID2 (jumonji and AT-rich interaction domain containing 2)
- NBEAL2 (neurobeachin like 2)
- DARS1 (aspartyl-tRNA synthetase 1)
- AP1B1 (adaptor related protein complex 1 subunit beta 1)
- AL121833.1
- ITGA4 (integrin subunit alpha 4)
- ATF2 (activating transcription factor 2)
- CDK9 (cyclin dependent kinase 9)
- IQSEC1 (IQ motif and Sec7 domain ArfGEF 1)
- MYC (MYC proto-oncogene, bHLH transcription factor)
- PIKFYVE (phosphoinositide kinase, FYVE-type zinc finger containing)
- TSPYL5 (TSPY like 5)
- DDIT4 (DNA damage inducible transcript 4)
- VAV1 (vav guanine nucleotide exchange factor 1)
- FADS3 (fatty acid desaturase 3)
- CHN2 (chimerin 2)
- IDI1 (isopentenyl-diphosphate delta isomerase 1)
- CBX3 (chromobox 3)
- HLA-DPB1 (major histocompatibility complex, class II, DP beta 1)
- FRMD4B (FERM domain containing 4B)
- TMED10 (transmembrane p24 trafficking protein 10)
- PCLO (piccolo presynaptic cytomatrix protein)
- CCDC69 (coiled-coil domain containing 69)
- TCFL5 (transcription factor like 5)
- LAMP1 (lysosome associated membrane protein 1)
- HLA-DMA (major histocompatibility complex, class II, DM alpha)
- MDK (midkine)
- UBL3 (ubiquitin like 3)
- SORD (sorbitol dehydrogenase)
- SH3BP5 (SH3 domain binding protein 5)
- HLA-DQB1 (major histocompatibility complex, class II, DQ beta 1)
- EIF2S1 (eukaryotic translation initiation factor 2 subunit alpha)
- CALM3 (calmodulin 3)
- PDLIM1 (PDZ and LIM domain 1)
- NUP210 (nucleoporin 210)
- CDK2AP2 (cyclin dependent kinase 2 associated protein 2)
- GRAMD4 (GRAM domain containing 4)
- TAPBPL (TAP binding protein like)
- PRKCB (protein kinase C beta)
- EPRS1 (glutamyl-prolyl-tRNA synthetase 1)
- BLCAP (BLCAP apoptosis inducing factor)
- DRAP1 (DR1 associated protein 1)
- ISG20 (interferon stimulated exonuclease gene 20)
- B4GALT1 (beta-1,4-galactosyltransferase 1)
- PTPN2 (protein tyrosine phosphatase non-receptor type 2)
- LTB (lymphotoxin beta)
- PLP2 (proteolipid protein 2)
- PRKDC (protein kinase, DNA-activated, catalytic subunit)
- SPTA1 (spectrin alpha, erythrocytic 1)
- SMARCA2 (SWI/SNF related BAF chromatin remodeling complex subunit ATPase 2)
- ACTN1 (actinin alpha 1)
- STARD7 (StAR related lipid transfer domain containing 7)
- PHIP (PHIP subunit of CUL4-Ring ligase complex)
- S100A13 (S100 calcium binding protein A13)
- AMD1 (adenosylmethionine decarboxylase 1)
- ADIPOR2 (adiponectin receptor 2)
- FCHSD2 (FCH and double SH3 domains 2)
- POU2AF1 (POU class 2 homeobox associating factor 1)
- CD52 (CD52 molecule)
- TOMM7 (translocase of outer mitochondrial membrane 7)
- CLSTN1 (calsyntenin 1)
- RBBP8 (RB binding protein 8, endonuclease)
- SPCS2 (signal peptidase complex subunit 2)
- HLA-DMB (major histocompatibility complex, class II, DM beta)
- WASF1 (WASP family member 1)
- PTP4A3 (protein tyrosine phosphatase 4A3)
- CCZ1B (CCZ1B vacuolar protein trafficking and biogenesis associated)
- CASP1 (caspase 1)
- CD164 (CD164 molecule)
- BTF3P11 (basic transcription factor 3 pseudogene 11)
- CLEC2B (C-type lectin domain family 2 member B)
- PSME2 (proteasome activator subunit 2)
- GPR18 (G protein-coupled receptor 18)
- CCDC28A (coiled-coil domain containing 28A)
- ECM1 (extracellular matrix protein 1)
- PPP1CA (protein phosphatase 1 catalytic subunit alpha)
- ATXN2L (ataxin 2 like)
- IRF4 (interferon regulatory factor 4)
- RERE (arginine-glutamic acid dipeptide repeats)
- RPS6KA1 (ribosomal protein S6 kinase A1)
- WBP1L (WW domain binding protein 1 like)
- DBN1 (drebrin 1)
- ARHGAP25 (Rho GTPase activating protein 25)
- NFE2L2 (NFE2 like bZIP transcription factor 2)
- ITPR1 (inositol 1,4,5-trisphosphate receptor type 1)
- LGR5 (leucine rich repeat containing G protein-coupled receptor 5)
- SMAD1 (SMAD family member 1)
- KARS1 (lysyl-tRNA synthetase 1)

Signature: Leukemia_Yeoh02_105genes
Table 12g. Genes selected by CFS: TEL-AML1
